Gene list: S100A7
Species: Homo sapiens
Database: Harmonizome dataset Pathway Commons Protein-Protein Interactions
Description: S100 calcium binding protein A7. The protein encoded by this gene is a member of the S100 family of proteins containing 2 EF-hand calcium-binding motifs. S100 proteins are localized in the cytoplasm and/or nucleus of a wide range of cells, and involved in the regulation of a number of cellular processes such as cell cycle progression and differentiation. S100 genes include at least 13 members which are located as a cluster on chromosome 1q21. This protein differs from the other S100 proteins of known structure in its lack of calcium binding ability in one EF-hand at the N-terminus. The protein is overexpressed in hyperproliferative skin diseases, exhibits antimicrobial activities against bacteria and induces immunomodulatory activities. [provided by RefSeq, Nov 2014] (NCBI Entrez Gene Database, 6278)
Link: http://www.ncbi.nlm.nih.gov/gene/6278
Set type: interacting protein
Association: protein-protein associations from low-throughput or high-throughput protein-protein interaction data
Measurement: association by data aggregation

Genes (826):
RPL3, IGF2R, RYR2, TAGLN2, CRKL, MIF, EIF3E, NAA38, PHGDH, PCBP1, PRPF40A, CDCA4, CSNK1A1, TNPO1, CUL5, DVL2, UBAP2L, PSMA1, ZC3HAV1, EXOSC10, SEC24C, AK2, MCM3, HSPA1B, RPS16,
CACYBP, RPS11, ANXA1, HNRNPDL, XRCC5, LSM12, ALYREF, SPTBN1, SKA3, LYPLA1, MIDEAS, ECH1, HCFC1, VAMP8, FAT1, C1orf35, PSD4, NUP210, HSPA9, RBM14, MCM4, NUP205, COPS5, S100A9, RAB35,
PAFAH1B3, GSTK1, ZYX, CCT2, RPL26, ARF5, MAP3K3, BOLA2, TUBA1B, FBL, IGF2BP2, AGFG1, PPP2R1A, GP1BB, PSMB6, CCT3, SLC2A1, ACTR3, RPLP2, SDHB, MDH2, RAB10, TF, MRPL43, ACO2,
SF3B3, KRT9, PHB1, WDR18, LARS1, U2AF2, ACTB, RPLP0, POT1, TERF2, S100A8, SNU13, BUB3, RBM39, UBL5, APRT, RDX, TBC1D15, MCM5, PSMB1, SIK2, DDX21, SERPINB3, VASP, RPL30,
RPL37A, RPL11, SEC61B, HSD17B10, MYL6, CUL4B, GRB2, H2BC13, HNRNPF, RPS2, CFL1, ACACA, SDCBP, RPS4X, TCOF1, RPL13, RPS27L, KRT85, TCP1, B3GNT9, PPIA, VDAC1, PTOV1, RASSF9, EEF1A2,
PSMC5, ITGA4, IRS4, AP2B1, LIN54, RBBP4, TMEM43, PUM1, PSMD2, RPS6, NUP155, SKA2, IGHG1, MACF1, MEMO1, TUBA1A, CSTB, PRMT1, TLN1, TIAL1, ILF2, FLNB, SRSF2, SRM, RPL8,
EIF3D, HBE1, MYO1B, RALY, IPO5, PPP2R2B, DNMT1, ANP32B, KRT81, ACTC1, SKA1, MCCC2, ZNF512B, PFN1, RPL18, PRRC2C, PSMD11, KRT78, RPL38, COPB1, HNRNPA2B1, RANBP1, HNRNPA0, CHCHD3, RBM3,
HDAC2, GNB1L, HIP1R, AIFM1, PABPC4, S100A14, IFIT3, LRCH2, SYNCRIP, TPR, RPL7A, LRRC59, CLTC, HBG1, YBX1, ALDH18A1, ITSN2, PELP1, YWHAZ, PC, HACD3, IFIT1, DRG1, CSNK2B, IARS1,
RPL10, UBC, STIP1, WDR36, TECR, MCM7, H2AX, UBE3A, MCCC1, MATR3, CBX3, TOP1, FSCN1, RPS28, VIM, RPL13A, PSMA4, JUND, H1-5, DDX18, RPL19, ADAMTSL4, SPTLC1, SCAP, RPL23,
TFG, NUCLEOLIN, SNRPD1, TYMS, PRPF8, RRP12, BLVRB, EIF4E, KRT6A, CBL, IFIT2, TFDP1, ATP6AP1, PTPN13, KIF2C, ATP5ME, SNRPE, FKBP4, PRICKLE1, ATP5F1C, RPL4, PRPF3, RPL31, ESYT1, SEC61A1,
SHC1, PYCR1, RPS15A, EIF3A, PFKL, AKR7A2, XPO1, PSME3, CALML5, VPS13D, SNRPD2, CIRBP, LIN52, HBG2, H4C6, PMVK, MAPK1, AP2M1, HSP90AB1, KRT18, RPS18, RPL5, GGCT, MRPS23, GLRX3,
PTGES3, TFAM, SYK, KPNB1, EWSR1, SRRM2, PIK3R2, EEF1B2, CHMP2A, TUFM, CAPNS1, CALU, TRAP1, YWHAB, SEC31A, SDHA, MYBL2, GANAB, RPS9, SCRIB, RASSF10, SMR3B, SNRPB, CPSF7, UBA52,
CDC42, GNL3, PCCA, DYNC1H1, RPSA, EPPK1, TARS1, VPS4A, NDUFS1, PES1, PDCD6, LARP1, NME2, HNRNPAB, VCL, PDCD10, XRCC6, KRT33B, RPA1, SRSF6, SNRNP200, EIF3K, KIDINS220, RPS21, GRPEL1,
KPNA2, RPL7, DNM2, CPVL, FUBP3, SEPTIN7, PSMD13, VANGL1, SNRNP70, TOMM34, NAPA, NQO1, ANXA2, SRP9, MYL6B, RBM25, TUBA1C, RPL36A, ITGB1, CSTA, PRKDC, FERMT3, RPL15, RFC4, RAB5C,
DSG1, CCT8, SRSF7, HK2, RPS27, MRPL12, U2SURP, ACSM3, PRDX3, RPS10, RPL36AL, ANKHD1, PPIL1, NDUFS3, TXN, THEM6, ESD, CNOT1, SLC25A3, MRPS27, NPM1, RECQL4, EBNA1BP2, DVL3, RPL27A,
MRTO4, DDX3Y, ABCE1, PLEC, SPRR2E, PRICKLE3, AHSA1, MTREX, CLIC1, PHB2, ILF3, PPP1CC, KRT16, RPN2, RPS19, MYH10, QKI, POF1B, PRMT5, DDX27, HSPA7, HNRNPC, DIAPH1, LDHA, PICALM,
IMMT, SRSF3, ALB, UBE2M, HNRNPK, COASY, PPIH, EEF1A1, SNRPF, VARS1, TOP2A, HSPA2, TCERG1, TTC9C, AZGP1, PSMA6, DDX42, LMNB1, STAT5B, ETF1, HNRNPA1, GALK1, LGALS3, HSPA1L, NTPCR,
DAZAP1, TUBA3C, ATAD3A, PCM1, MACROH2A1, NSUN2, HMGB1, DHX30, SRRM1, PABPC1, SLC25A5, CHD4, RBM7, EFTUD2, R3HCC1, SQOR, MAPKAPK2, HDAC1, TRIP12, RCN2, VCAM1, UBTF, CTSD, KRT1, HNRNPH1,
CD2AP, SERTAD4, MCM6, RASSF7, INPPL1, KRT14, IST1, ATP5F1B, HEATR1, EEF2, CLTA, DNAJA1, MYH9, IQGAP1, PPA1, PHF5A, GTPBP4, SNX4, MCM2, SFN, SPRR1A, TMOD3, METTL23, PCMT1, SNRPD3,
PTPN23, ELOB, PRDX6, DDX5, EIF3I, RAVER1, SNX3, UCHL1, NUP214, CCT4, GSTP1, STON2, YTHDF2, MARS1, DNAJB1, EGFR, SMC4, SNRPC, DDB1, SFPQ, RPL24, CHMP4B, MTHFD1, ACP1, CFTR,
LGALS7B, PTPN11, LDHB, CCT6A, RPL14, HIP1, RPL17, SND1, COPA, EEF1E1, UPF1, ENO1, SERBP1, SAR1B, IPO7, VTA1, RBM4, MBNL1, MYBL1, BCR, EIF3C, HNRNPM, APOE, RRP1B, SF1,
AP2S1, MRPL19, FASN, ATXN2L, RPL21, CDK1, E2F4, CAPN1, YES1, GTF2B, TGM2, SNRPB2, RCC2, TOE1, MAPRE1, ATP5PO, CSNK2A1, FUBP1, KRT31, DARS1, MYO1C, LGALS4, DDX6, DKC1, PPP4C,
DHX16, DSP, RPL23A, KHDRBS1, FAM120A, PARD3, SRSF5, TOP2B, HCLS1, PRDX1, EIF3L, KHSRP, LIN9, HSPA5, DCD, EIF2S1, UCHL5, CALM1, SF3B1, ACAT1, THRAP3, MSN, DDX3X, FUS, UBB,
KCMF1, PSMD12, CCAR1, GAPDH, RAC2, TUBB, PRSS1, PNP, SGO2, ACTR2, HP1BP3, TMPO, UCK2, NAA15, NACA, FARSB, XPO5, MAP4, CCDC85B, PDHA1, RPN1, RPL18A, AKAP8, SPRR1B, MACROD1,
PPP2R1B, ELAVL1, RBMX, PSMA7, YWHAG, SUGP2, KRT10, PRDX2, PSMC6, RANBP9, C1QBP, RPL36, ZCCHC8, SFXN3, DHX9, HSP90AA1, TIA1, PCCB, GNAI3, DBN1, HBZ, TTLL12, AIMP2, KRT32, EIF4A3,
SAPCD2, EIF4A1, PSMA3, PDCD6IP, PFDN2, SMARCA4, ATP6AP2, TFDP2, SNHG32, HBA2, TFRC, RPS20, PPT1, MAP7, NUMA1, HSPE1, LRPPRC, SNRPA, RPS26, PPP1R13B, NUFIP2, RPL28, SRSF9, DHX15, QARS,
RPS3, LMNA, GART, MYBBP1A, DIMT1, SNRPA1, PTBP1, PRDX4, RPS25, FLNA, PSMB2, SRI, ESR1, FTSJ3, RPL32, RBMXL1, RPS5, PGAM5, PPP1CB, HNRNPL, DDX17, VPS35, EEF1D, RPL10A, EIF4H,
GSN, EDC4, FLNC, MYL12A, RPL29, CSE1L, ARL2, YARS1, TUBB6, JUN, LONP1, RPS8, KRT6B, UTP18, MDN1, RPL12, RPLP1, PAK5, EPS15L1, GCN1, MYL4, HMGB2, VMA21, HADHA, DDX1,
RPL6, PPP2CA, STMN1, PKM, PPID, A2ML1, USP9X, RAP1B, DCUN1D1, NUDT21, EMD, SNAP29, SLIRP, HSPA8, CAPZA1, DOCK7, HNRNPH3, PSMA5, H1-10, ANKRD17, OGT, FABP5, RPL35, KRT2, CAPZB,
DDX54, KRT19, PTK2B, PSME2, SART3, BAG2, RCN1, CCT7, ERLIN1, ARCN1, DDX39B, HCFC2, EPRS1, EIF4G2, GOLGA7, NDUFA2, KRT5, SMARCA5, PPP1CA, IGF2BP1, CAPRIN1, HMGA1, CCDC85C, RPS14, BCLAF1,
NONO, G3BP1, HNRNPU, VDAC2, MKI67, RARS1, IFIT1B, VCP, HSPD1, NAT10, LSM3, SRP14, KRT8, HNRNPD, NUDC, NHERF2, SSRP1, LGALS1, RPL22, PFKP, RSL1D1, SERPINB4, TUBB4B, H3-4, CTSH,
SRSF1, RPS13, ALDOA, H1-4, YWHAE, ASNS, DNAJC7, TARDBP, ARPC4, HNRNPA3, RPS23, MOV10, PSMD9, DDOST, LIN37, RAN, DVL1, CAD, PCBP2, PI4KA, LYPLA2, LEMD2, TP53BP2, MYO18A, SEC61A2,
CNBP, NUP93, HSPB1, CCT5, STOM, NCCRP1, RACK1, EIF4G1, RBL2, RPS3A, BYSL, TUBA3E, DECR1, ACACB, TERF1, PPP2CB, EIF3B, HNRNPR, PARP1, NOP56, ITGA5, GDI2, HNRNPA1L2, PIN1, TRIM28,
JUP
